BIOCARTA_CARM1_PATHWAY
Homo sapiens, MSigDB 2026.2.Hs, BioCarta pathways

Transcription Regulation by Methyltransferase of CARM1. Several forms of post-translational modification regulate protein activities. Recently, protein methylation by CARM1 (coactivator-associated arginine methyltransferase 1) has been observed to play a key role in transcriptional regulation. CARM1 associates with the p160 class of transcriptional coactivators involved in gene activation by steroid hormone family receptors. CARM1 also interacts with CBP/p300 transcriptional coactivators involved in gene activation by a large variety of transcription factors, including steroid hormone receptors and CEBP. One target of CARM1 is the core histones H3 and H4, which are also targets of the histone acetylase activity of CBP/p300 coactivators. Recruitment of CARM1 to the promoter region by binding to coactivators increases histone methylation and makes promoter regions more accessible for transcription. Another target of CARM1 methylation is a coactivator it interacts with, CBP. Methylation of CBP by CARM1 blocks CBP from acting as a coactivator for CREB and redirects the limited CBP pool in the cell to be available for steroid hormone receptors. Other forms of post-translational protein modification such as phosphorylation are reversible in nature, but as of yet a protein demethylase is not known.

Members (12):
CARM1 EP300 RARA RXRA PRKACG CREBBP CREB1 PRKAR1B PRKAR1A PRKAR2B PRKAR2A PRKACB
